# PMC9528698-NIHMS1835045-supplement-Supp Table 12 13.Xlsx-Control TTN-Gene TTN

Organism: Homo sapiens
Source: Enrichr library Rummagene kinases
Set type: gene sets mined from supplementary tables of open-access papers
Resource: https://rummagene.com/

Genes (117):
- A2M (alpha-2-macroglobulin)
- ABHD14B (abhydrolase domain containing 14B)
- ADAMTS6 (ADAM metallopeptidase with thrombospondin type 1 motif 6)
- ADH1A (alcohol dehydrogenase 1A (class I), alpha polypeptide)
- ADH1B (alcohol dehydrogenase 1B (class I), beta polypeptide)
- ADH1C (alcohol dehydrogenase 1C (class I), gamma polypeptide)
- ADRB1 (adrenoceptor beta 1)
- AGBL3 (AGBL carboxypeptidase 3)
- ANGPT1 (angiopoietin 1)
- APOD (apolipoprotein D)
- B3GALT2 (beta-1,3-galactosyltransferase 2)
- B3GAT2 (beta-1,3-glucuronyltransferase 2)
- BEST3 (bestrophin 3)
- BHLHE40 (basic helix-loop-helix family member e40)
- BMP7 (bone morphogenetic protein 7)
- C1R (complement C1r)
- CA1 (carbonic anhydrase 1)
- CACNB2 (calcium voltage-gated channel auxiliary subunit beta 2)
- CCBE1 (collagen and calcium binding EGF domains 1)
- CCDC179 (coiled-coil domain containing 179)
- CCDC85A (coiled-coil domain containing 85A)
- CCL2 (C-C motif chemokine ligand 2)
- CEP85L (centrosomal protein 85L)
- CFD (complement factor D)
- CHL1 (cell adhesion molecule L1 like)
- CHRDL2 (chordin like 2)
- CITED2 (Cbp/p300 interacting transactivator with ED-rich tail 2)
- CLEC2D (C-type lectin domain family 2 member D)
- CNTN5 (contactin 5)
- CNTNAP3 (contactin associated protein family member 3)
- CNTNAP3B (contactin associated protein family member 3B)
- CNTNAP3C (contactin associated protein family member 3C)
- COL6A2 (collagen type VI alpha 2 chain)
- CORIN (corin, serine peptidase)
- CREB3L1 (cAMP responsive element binding protein 3 like 1)
- CSGALNACT1 (chondroitin sulfate N-acetylgalactosaminyltransferase 1)
- CYGB (cytoglobin)
- DISC1 (DISC1 scaffold protein)
- DNAH11 (dynein axonemal heavy chain 11)
- DYRK3 (dual specificity tyrosine phosphorylation regulated kinase 3)
- EDA (ectodysplasin A)
- EDARADD (EDAR associated via death domain)
- ENOX1 (ecto-NOX disulfide-thiol exchanger 1)
- ETV6 (ETS variant transcription factor 6)
- EVA1A (eva-1 homolog A, regulator of programmed cell death)
- FABP4 (fatty acid binding protein 4)
- FAM43A (family with sequence similarity 43 member A)
- FGF12 (fibroblast growth factor 12)
- FKBP7 (FKBP prolyl isomerase 7)
- G0S2 (G0/G1 switch 2)
- GADL1 (GAD like acidic amino acid decarboxylase 1)
- GALNTL6 (polypeptide N-acetylgalactosaminyltransferase like 6)
- GEM (GTP binding protein overexpressed in skeletal muscle)
- GP1BA (glycoprotein Ib platelet subunit alpha)
- GRM8 (glutamate metabotropic receptor 8)
- GRXCR2 (glutaredoxin and cysteine rich domain containing 2)
- HCFC1R1 (host cell factor C1 regulator 1)
- HEATR5B (HEAT repeat containing 5B)
- HRH2 (histamine receptor H2)
- HTR4 (5-hydroxytryptamine receptor 4)
- ID3 (inhibitor of DNA binding 3)
- IDH2 (isocitrate dehydrogenase (NADP(+)) 2)
- IQGAP2 (IQ motif containing GTPase activating protein 2)
- ISOC1 (isochorismatase domain containing 1)
- KBTBD11 (kelch repeat and BTB domain containing 11)
- KIF22 (kinesin family member 22)
- KNG1 (kininogen 1)
- LDHA (lactate dehydrogenase A)
- LPCAT4 (lysophosphatidylcholine acyltransferase 4)
- LRP1 (LDL receptor related protein 1)
- LRP4 (LDL receptor related protein 4)
- LRRC14B (leucine rich repeat containing 14B)
- LRRTM4 (leucine rich repeat transmembrane neuronal 4)
- MARCHF11 (membrane associated ring-CH-type finger 11)
- MGST1 (microsomal glutathione S-transferase 1)
- MPPED2 (metallophosphoesterase domain containing 2)
- MYL6 (myosin light chain 6)
- NCALD (neurocalcin delta)
- NFE2L3 (NFE2 like bZIP transcription factor 3)
- NKX2-5 (NK2 homeobox 5)
- NR4A3 (nuclear receptor subfamily 4 group A member 3)
- NRP1 (neuropilin 1)
- NUDT4 (nudix hydrolase 4)
- OSBPL3 (oxysterol binding protein like 3)
- PHACTR3 (phosphatase and actin regulator 3)
- PLA2G2A (phospholipase A2 group IIA)
- PLP2 (proteolipid protein 2)
- PPP1R1C (protein phosphatase 1 regulatory inhibitor subunit 1C)
- PRELID2 (PRELI domain containing 2)
- RNF122 (ring finger protein 122)
- SBK1 (SH3 domain binding kinase 1)
- SCUBE3 (signal peptide, CUB domain and EGF like domain containing 3)
- SELENBP1 (selenium binding protein 1)
- SEMA3A (semaphorin 3A)
- SH3RF2 (SH3 domain containing ring finger 2)
- SLC1A2 (solute carrier family 1 member 2)
- SLC35F1 (solute carrier family 35 member F1)
- SLIT3 (slit guidance ligand 3)
- SMIM26 (small integral membrane protein 26)
- SORCS1 (sortilin related VPS10 domain containing receptor 1)
- SPHKAP (SPHK1 interactor, AKAP domain containing)
- STEAP1 (STEAP family member 1)
- STEAP1B (STEAP family member 1B)
- STEAP2 (STEAP2 metalloreductase)
- SYT2 (synaptotagmin 2)
- TBX20 (T-box transcription factor 20)
- TESC (tescalcin)
- TLL2 (tolloid like 2)
- TLN2 (talin 2)
- TMEM220 (transmembrane protein 220)
- TRIQK (triple QxxK/R motif containing)
- TRPC4 (transient receptor potential cation channel subfamily C member 4)
- TSHR (thyroid stimulating hormone receptor)
- VIPR2 (vasoactive intestinal peptide receptor 2)
- ZMAT4 (zinc finger matrin-type 4)
- ZNF385B (zinc finger protein 385B)
- ZNF607 (zinc finger protein 607)

Study: PMC9528698
